Organism: Danio rerio
Source: FishEnrichr library GO Biological Process GeneRIF Predicted zscore
Set type: genes predicted for the term from their co-expression with genes already linked to it

Genes (74):
- abcc6a (ATP binding cassette subfamily C member 6a)
- asb11 (ankyrin repeat and SOCS box containing 11)
- ascl1a (achaete-scute family bHLH transcription factor 1a)
- atp2b1a (ATPase plasma membrane Ca2+ transporting 1a)
- bmp3 (bone morphogenetic protein 3)
- carm1 (coactivator associated arginine methyltransferase 1)
- ccnd1 (cyclin D1)
- cdh2 (cadherin 2, type 1, N-cadherin (neuronal))
- cdkn1ca (cyclin dependent kinase inhibitor 1Ca)
- col11a2 (collagen, type XI, alpha 2)
- col2a1a (collagen, type II, alpha 1a)
- col9a1b (collagen, type IX, alpha 1b)
- crabp2a (cellular retinoic acid binding protein 2, a)
- dbx1b (developing brain homeobox 1b)
- dcaf7 (ddb1 and cul4 associated factor 7)
- dkc1 (dyskerin pseudouridine synthase 1)
- dla (deltaA)
- dld (deltaD)
- dvl2 (dishevelled segment polarity protein 2)
- egf (epidermal growth factor)
- elavl1a (ELAV like RNA binding protein 1a)
- emx2 (empty spiracles homeobox 2)
- en2a (engrailed homeobox 2a)
- entpd5a (ectonucleoside triphosphate diphosphohydrolase 5a)
- epha4a (eph receptor A4a)
- ewsr1a (EWS RNA binding protein 1a)
- fbl (fibrillarin rRNA 2'-O-methyltransferase)
- fgfr3 (fibroblast growth factor receptor 3)
- flot2a (flotillin 2a)
- fzd7a (frizzled class receptor 7a)
- fzd8a (frizzled class receptor 8a)
- gpc4 (glypican 4)
- hcfc1a (host cell factor C1a)
- hdac1 (histone deacetylase 1)
- her7 (hairy and enhancer of split related-7)
- hoxd4a (homeobox D4a)
- id1 (inhibitor of DNA binding 1, HLH protein)
- igf2bp1 (insulin like growth factor 2 mRNA binding protein 1)
- igfbp3 (insulin like growth factor binding protein 3)
- ihhb (Indian hedgehog signaling molecule b)
- mkxa (mohawk homeobox a)
- ncoa2 (nuclear receptor coactivator 2)
- neurog1 (neurogenin 1)
- ngs (notochord granular surface)
- nipblb (NIPBL cohesin loading factor b)
- nlk1 (nemo-like kinase, type 1)
- nr2f1a (nuclear receptor subfamily 2, group F, member 1a)
- nr2f2 (nuclear receptor subfamily 2, group F, member 2)
- ntn1b (netrin 1b)
- otpb (orthopedia homeobox b)
- pax6a (paired box 6a)
- pbx4 (pre-B-cell leukemia transcription factor 4)
- pcdh18b (protocadherin 18b)
- pias4a (protein inhibitor of activated STAT, 4a)
- qkia (QKI, KH domain containing, RNA binding a)
- rac1a (Rac family small GTPase 1a)
- rasl11b (RAS-like, family 11, member B)
- ruvbl1 (RuvB-like AAA ATPase 1)
- sae1 (SUMO1 activating enzyme subunit 1)
- shhb (sonic hedgehog signaling molecule b)
- slc43a1a (solute carrier family 43 member 1a)
- smarca4a (SWI/SNF related BAF chromatin remodeling complex subunit ATPase 4a)
- smo (smoothened, frizzled class receptor)
- sox11b (SRY-box transcription factor 11b)
- sox19a (SRY-box transcription factor 19a)
- sox2 (SRY-box transcription factor 2)
- sox3 (SRY-box transcription factor 3)
- sparc (secreted protein, acidic, cysteine-rich (osteonectin))
- ssrp1a (structure specific recognition protein 1a)
- tbx16 (T-box transcription factor 16)
- tbxta (T-box transcription factor Ta)
- tshz1 (teashirt zinc finger homeobox 1)
- ttk (ttk protein kinase)
- wnt16 (wingless-type MMTV integration site family, member 16)

Gene set: regulation of TOR signaling (GO:0032006)
